Organism: Rattus norvegicus
Source: Rat Genome Database disease ontology annotations
Evidence codes: ISO sequence orthology

Genes annotated directly (1):
- Glrx5 (glutaredoxin 5): ISO from OMIM; ISO from ClinVar PMID:25741868

Disease: autosomal recessive pyridoxine-refractory sideroblastic anemia 3
A sideroblastic anemia that is characterized by homozygous or compound heterozygous mutation in the GLRX5 gene on chromosome 14q32.
Identifier: DOID:0080343
Synonyms: pyridoxine-refractory sideroblastic anemia 3; SIDBA3; sideroblastic anemia-3
Parent terms: is a autosomal recessive disease; is a sideroblastic anemia
